# protein K11-linked ubiquitination (GO:0070979)

Organism: Mus musculus
Source: miEAA, GO Annotations indirect mature

microRNAs (29):
- mmu-miR-1199-5p
- mmu-miR-129-1-3p
- mmu-miR-129-2-3p
- mmu-miR-129-5p
- mmu-miR-136-5p
- mmu-miR-142a-5p
- mmu-miR-15a-5p
- mmu-miR-1896
- mmu-miR-19b-3p
- mmu-miR-26a-5p
- mmu-miR-301b-3p
- mmu-miR-3064-5p
- mmu-miR-3067-5p
- mmu-miR-3085-3p
- mmu-miR-324-3p
- mmu-miR-335-3p
- mmu-miR-340-5p
- mmu-miR-34b-5p
- mmu-miR-362-5p
- mmu-miR-425-5p
- mmu-miR-5101
- mmu-miR-544-5p
- mmu-miR-664-3p
- mmu-miR-692
- mmu-miR-694
- mmu-miR-743a-3p
- mmu-miR-743b-3p
- mmu-miR-758-3p
- mmu-miR-9-5p
